Organism: Rattus norvegicus
Source: miEAA, miRWalk GO mature

microRNAs (2):
- rno-let-7a-5p
- rno-miR-18a-5p

microRNA set: GO0006879 cellular iron ion homeostasis
